Phenotype: increased catalytic activity
Species: Schizosaccharomyces pombe
Database: PomBase single-locus phenotype annotations
Description: A molecular function phenotype in which the observed rate of a specified catalytic activity is increased.
Identifier: FYPO:0000662
Parent terms: is a abnormal catalytic activity
Child terms with annotated genes: increased HMG-CoA reductase activity (2); increased peptidase activity (3); increased DNA-1,N6-ethenoadenine N-glycosylase activity (2); increased glycerol dehydrogenase activity (3); increased citrate (Si)-synthase activity (1); increased aconitate hydratase activity (4); increased isocitrate dehydrogenase (NAD+) activity (1); increased glucosyltransferase activity (1); increased glutathione-disulfide reductase activity (1); increased long-chain fatty acid-CoA ligase activity (1); increased guanosine-diphosphatase activity (1); increased L-aminoadipate-semialdehyde dehydrogenase activity (1); increased protein phosphatase activity (10); increased phosphoglycerate mutase activity (1); increased adenylyl cyclase activity (2); increased 1,3-beta-D-glucan synthase activity (8); increased nucleoside diphosphate kinase activity (1); increased acid phosphatase activity (22); increased glutamate-ammonia ligase activity (2); increased NADPH-hemoprotein reductase activity (1); increased peptide-glutamate-N-acetyltransferase activity (1); increased methylenetetrahydrofolate reductase (NADPH) activity (2); increased protein kinase activity (30); increased cysteine synthase activity (1); increased ubiquitin ligase activity (2); increased ubiquitinyl hydrolase activity (1); increased UDP-N-acetylglucosamine-dolichyl-phosphate N-acetylglucosaminephosphotransferase activity (1); increased malate dehydrogenase (decarboxylating) (NAD+) activity (1); increased ornithine carbamoyltransferase activity (1); increased azetidine-2-carboxylic acid acetyltransferase activity (1); increased adenylate kinase activity (1); increased bis(5'-adenosyl)-hexaphosphatase activity (1); increased RNA polymerase II carboxy-terminal domain kinase activity (1); increased thioredoxin peroxidase activity (1); increased diacylglycerol O-acyltransferase activity (1); increased glutathione disulfide oxidoreductase activity (5); increased glutathione transferase activity (3); increased disulfide oxidoreductase activity (2); increased DNA primase activity (1); increased glutathione synthase activity (1); increased glutamate-cysteine ligase activity (1); increased thioredoxin-disulfide reductase activity (1); increased glutathione peroxidase activity (1); increased cysteine-type peptidase activity (3); increased pyridoxine:NADP 4-dehydrogenase activity (1); increased cyclin-dependent protein kinase activity (3); increased alpha-galactosidase activity (1); increased bis(5'-nucleosyl)-tetraphosphatase (asymmetrical) activity (1); increased endo-1,6-beta-glucosidase activity (2); increased ubiquitin-specific protease activity (1); increased catalase activity (1); increased ferric-chelate reductase activity (1); increased inositol phosphate phosphatase activity (1); increased protein methyltransferase activity (1); increased glutathione hydrolase activity (2); increased chitin synthase activity (1); increased DNA/DNA annealing activity (1); increased alkaline phosphatase activity (1); increased 5'-deoxyribonuclease (pyrimidine dimer) activity (1); increased pyruvate kinase activity (1)

Genes whose perturbation gives this phenotype (2):
- pdi3 (disulfide isomerase Pdi3): pdi3+ (wild_type, Overexpression, Enzyme assay data) PMID:20204527
- top1 (DNA topoisomerase I): top1+ (wild_type, Overexpression, Enzyme assay data) PMID:2827111

Further genes annotated to more specific terms (142):
- aca1 (L-azetidine-2-carboxylic acid acetyltransferase Aca1)
- ade1 (phosphoribosylamine-glycine ligase/phosphoribosylformylglycinamidine cyclo-ligase)
- ade2 (adenylosuccinate synthetase Ade2)
- ade3 (phosphoribosylformylglycinamidine synthase Ade3)
- ade4 (amidophosphoribosyltransferase Ade4)
- ade5 (phosphoribosylglycinamide formyltransferase)
- ade6 (phosphoribosylaminoimidazole carboxylase Ade6)
- ade7 (phosphoribosylaminoimidazolesuccinocarboxamide synthase)
- ade8 (adenylosuccinate lyase Ade8)
- adk1 (adenylate kinase Adk1)
- aph1 (bis(5'-nucleosidyl)-tetraphosphatase)
- aps1 (diadenosine 5',5'''-p1,p6-hexaphosphate hydrolase Aps1)
- arg3 (ornithine carbamoyltransferase Arg3)
- asp1 (inositol hexakisphosphate kinase/inositol pyrophosphate synthase)
- bgs1 (primary septum and spore wall linear 1,3-beta-glucan synthase catalytic subunit Bgs1)
- bgs4 (cell wall and secondary septum 1,6 branched 1,3-beta-glucan synthase catalytic subunit Bgs4)
- but1 (thioredoxin family protein But1)
- cap1 (adenylyl cyclase-associated protein Cap1)
- ccr1 (NADPH--hemoprotein reductase)
- cdc13 (G2/M B-type cyclin Cdc13)
- cdc2 (cyclin-dependent protein kinase Cdk1/Cdc2)
- cdc20 (DNA polymerase epsilon catalytic subunit Cdc20)
- cdc23 (MCM-associated protein Mcm10)
- cdc6 (DNA-directed DNA polymerase delta Cdc6)
- cdk9 (P-TEFb-associated cyclin-dependent protein kinase Cdk9)
- cds1 (replication checkpoint kinase cds1)
- cdt2 (WD repeat protein Cdt2)
- cgs1 (cAMP-dependent protein kinase regulatory subunit Cgs1)
- chs1 (chitin synthase I)
- cki1 (serine/threonine protein kinase (CK1 family) Cki1)
- clp1 (Cdc14 family protein phosphatase Clp1)
- cmk1 (calcium/calmodulin-dependent protein kinase Cmk1)
- csk1 (cyclin-dependent kinase-activating kinase Csk1)
- cta4 (P-type calcium transport ATPase Cta4)
- cut12 (protein Cut12)
- cyr1 (adenylate cyclase)
- dis2 (type 1 serine/threonine-protein phosphatase catalytic subunit Dis2)
- dnt1 (nucleolar protein Dnt1)
- duf89 (cobalt/nickel-dependent phosphatase)
- erh1 (protein erh1)
- exg1 (cell wall glucan 1,6-beta-glucosidase Exg1)
- exg3 (cell wall glucan 1,3-beta-glucosidase Exg3)
- fma2 (methionine aminopeptidase Fma2)
- fxn1 (frataxin)
- gad8 (serine/threonine protein kinase (AGC family) Gad8)
- gda1 (guanosine diphosphatase)
- ggt1 (gamma-glutamyltranspeptidase Ggt1)
- ggt2 (gamma-glutamyltranspeptidase Ggt2)
- gld1 (glycerol dehydrogenase Gld1)
- gln1 (glutamate-ammonia ligase Gln1)
- gpm1 (phosphoglycerate mutase Gpm1)
- gpt2 (UDP-N-acetylglucosamine--dolichyl-phosphate N-acetylglucosaminephosphotransferase)
- grx1 (glutaredoxin Grx1)
- grx2 (glutaredoxin Grx2)
- grx3 (CIA machinery monothiol glutaredoxin Grx3)
- grx4 (CIA machinery monothiol glutaredoxin Grx4)
- grx5 (monothiol glutaredoxin Grx5)
- gsa1 (glutathione synthetase large and small subunit Gsa1)
- gst1 (glutathione S-transferase Gst1)
- gst2 (glutathione S-transferase Gst2)
- gst3 (glutathione S-transferase Gst3)
- hhp1 (serine/threonine protein kinase (CK1 family) Hhp1)
- hhp2 (serine/threonine protein kinase (CK1 family) Hhp2)
- hmg1 (3-hydroxy-3-methylglutaryl-CoA reductase Hmg1)
- ins1 (INSIG domain protein)
- lcf1 (long-chain-fatty-acid-CoA ligase Lcf1)
- leu1 (3-isopropylmalate dehydrogenase)
- lon1 (Lon protease)
- lys1 (aminoadipate-semialdehyde dehydrogenase)
- lys4 (homocitrate synthase)
- mad3 (mitotic spindle checkpoint protein Mad3)
- mae2 (malate dehydrogenase Mae2)
- mag1 (DNA-3-methyladenine glycosylase Mag1)
- mag2 (DNA-3-methyladenine glycosylase Mag2)
- mam4 (protein-S isoprenylcysteine O-methyltransferase Mam4)
- mcs6 (transcription factor TFIIH associated cyclin-dependent protein kinase Mcs6)
- mel1 (melibiase)
- met11 (methylenetetrahydrofolate reductase Met11)
- met9 (methylenetetrahydrofolate reductase Met9)
- mor2 (morphogenesis protein Mor2)
- naa10 (NatA N-acetyltransferase complex catalytic subunit Naa10)
- nc-pho1 (ncRNA)
- nda3 (beta-1 tubulin)
- ndk1 (nucleoside diphosphate kinase Ndk1)
- nuc2 (anaphase-promoting complex TPR lobe subcomplex subunit Apc3)
- orb6 (serine/threonine protein kinase Orb6)
- paa1 (serine/threonine protein phosphatase PP2A scaffold subunit Paa1)
- par1 (serine/threonine protein phosphatase PP2A regulatory subunit B-56 Par1)
- par2 (serine/threonine protein phosphatase PP2A regulatory subunit B-56 Par2)
- pat1 (serine/threonine protein kinase Ran1/Pat1)
- pca1 (metacaspase Pca1)
- pck1 (protein kinase C (PKC)-like Pck1)
- pck2 (protein kinase C Pck2)
- pcn1 (DNA polymerase delta processivity factor)
- pdb1 (pyruvate dehydrogenase e1 component beta subunit Pdb1)
- pfh1 (DNA repair and recombination protein)
- pgr1 (glutathione reductase Pgr1;glutathione-disulfide reductase Pgr1)
- pho1 (extracellular acid phosphatase Pho1)
- php4 (CCAAT-binding factor complex repressor Php4)
- pka1 (cAMP-dependent protein kinase catalytic subunit Pka1)
- plh1 (phospholipid--diacylglycerol acyltransferase Plh1)
- plr1 (pyridoxal reductase Plr1)
- pmr1 (P-type calcium transport ATPase Pmr1)
- pol1 (DNA-directed DNA polymerase alpha catalytic subunit POL1)
- ppa1 (serine/threonine protein phosphatase PP2A catalytic subunit Ppa1)
- prt2 (ncRNA)
- psk1 (serine/threonine protein kinase S6K family Psk1)
- pxd1 (protein Pdx1)
- pyk1 (pyruvate kinase)
- rad24 (14-3-3 protein Rad24)
- rad9 (checkpoint clamp complex protein Rad9)
- rgf1 (RhoGEF family guanine nucleotide exchange factor Rgf1)
- rgf2 (RhoGEF for Rho1 Rgf2)
- rgf3 (RhoGEF for Rho1, Rgf3)
- rho1 (Rho family GTPase Rho1)
- rnc1 (RNA-binding protein Rnc1)
- rpb1 (DNA-directed RNA polymerase II subunit Rpb1)
- rum1 (CDK inhibitor Rum1)
- sck2 (serine/threonine protein kinase S6K family Sck2)
- scr1 (DNA-binding transcription repressor, glucose sensing, Scr1)
- sds22 (serine/threonine protein phosphatase PP1 regulatory subunit Sds22)
- sdu1 (PPPDE peptidase family protein)
- seb1 (poly(A)site selection protein Seb1)
- sfp47 (SH3 domain-containing protein)
- sid2 (serine/threonine protein kinase (NDR family) Sid2)
- skb5 (Shk1 kinase-binding protein 5)
- spp1 (DNA primase catalytic subunit Spp1)
- srk1 (MAPK-activated protein kinase Srk1)
- suc1 (cyclin-dependent protein kinase regulatory subunit Suc1)
- sxa2 (serine carboxypeptidase Sxa2)
- thi20 (phosphomethylpyrimidine kinase Thi20)
- tip41 (TIP41 type 2a phosphatase regulator Tip41)
- tnr3 (thiamine diphosphokinase Tnr3/ Nudix hydrolase fusion protein)
- tor1 (TORC2 serine/threonine protein kinase Tor1)
- tor2 (TORC1 serine/threonine protein kinase Tor2)
- trr1 (thioredoxin reductase Trr1)
- trx1 (thioredoxin Trx1)
- trx2 (thioredoxin Trx2)
- tup12 (transcriptional corepressor Tup12)
- wis1 (mitogen-activated protein kinase kinase Wis1)
- xpa1 (X-Pro dipeptidase)
- zhf1 (ER zinc importer, CDF family, Zhf1)
